Gene set: Motor Skills
Species: Homo sapiens
Database: Harmonizome dataset HuGE Navigator Gene-Phenotype Associations
Set type: phenotype
Association: gene-phenotype associations by automated GWAS curation
Measurement: genetic association by text-mining

Genes (20):
- FADS2 (fatty acid desaturase 2)
- SLC6A4 (solute carrier family 6 member 4)
- PPARG (peroxisome proliferator activated receptor gamma)
- DRD2 (dopamine receptor D2)
- PTGS2 (prostaglandin-endoperoxide synthase 2)
- DNAAF4 (dynein axonemal assembly factor 4)
- CNR1 (cannabinoid receptor 1)
- BRAF (B-Raf proto-oncogene, serine/threonine kinase)
- BDNF (brain derived neurotrophic factor)
- ALAD (aminolevulinate dehydratase)
- SOS1 (SOS Ras/Rac guanine nucleotide exchange factor 1)
- COMT (catechol-O-methyltransferase)
- APOE (apolipoprotein E)
- NSD1 (nuclear receptor binding SET domain protein 1)
- MECP2 (methyl-CpG binding protein 2)
- RAF1 (Raf-1 proto-oncogene, serine/threonine kinase)
- ATP7B (ATPase copper transporting beta)
- MTHFR (methylenetetrahydrofolate reductase)
- PTPN11 (protein tyrosine phosphatase non-receptor type 11)
- ANKK1 (ankyrin repeat and kinase domain containing 1)
